regulation of protein localization to synapse
Caenorhabditis elegans, Gene Ontology annotations

Any process that modulates the frequency, rate or extent of protein localization to synapse.

Identifier: GO:1902473
Synonyms: regulation of protein localisation to synapse
Parent terms: is a regulation of protein localization
Regulates: regulates protein localization to synapse
Child terms with annotated genes: regulation of neurotransmitter receptor transport, endosome to postsynaptic membrane (1); positive regulation of protein localization to synapse (4); regulation of protein localization to presynapse (1)
Aspect: biological process
Evidence codes: IMP mutant phenotype

Genes annotated directly (3):
- dhc-1 (Dynein heavy chain, cytoplasmic): involved in, IMP (happens during larval development; occurs in DD neuron; part of neuron remodeling) PMID:21609829
- sam-10 (Single-stranded DNA-binding protein homolog sam-10): involved in, IMP (has input elks-1; happens during synapse assembly; occurs in PLM) PMID:21115607
- unc-104 (Kinesin-like protein unc-104): involved in, IMP (happens during larval development; occurs in DD neuron; part of neuron remodeling) PMID:21609829

Further genes annotated to more specific terms (5):
F41H10.4, gar-3, gex-3, ric-7, wve-1
